GO term: apoptotic process
Species: Saccharomyces cerevisiae S288C
Database: Gene Ontology annotations
Description: A programmed cell death process which begins when a cell receives an internal (e.g. DNA damage) or external signal (e.g. an extracellular death ligand), and proceeds through a series of biochemical events (signaling pathway phase) which trigger an execution phase. The execution phase is the last step of an apoptotic process, and is typically characterized by rounding-up of the cell, retraction of pseudopodes, reduction of cellular volume (pyknosis), chromatin condensation, nuclear fragmentation (karyorrhexis), plasma membrane blebbing and fragmentation of the cell into apoptotic bodies. When the execution phase is completed, the cell has died.
Identifier: GO:0006915
Synonyms: apoptotic cell death; apoptotic programmed cell death; programmed cell death by apoptosis
Parent terms: is a programmed cell death
Child terms with annotated genes: apoptotic mitochondrial changes (1); execution phase of apoptosis (2)
Aspect: biological process
Evidence codes: IDA direct assay; IGI genetic interaction; IMP mutant phenotype

Genes annotated directly (24):
- AIM14 (putative metalloreductase): involved in, IGI with MCA1 PMID:22586098
- ATE1 (arginyltransferase): acts upstream of or within, IGI with AIF1 (part of cellular response to oxidative stress; occurs in mitochondrion) PMID:40818972; IMP (part of cellular response to oxidative stress; occurs in mitochondrion) PMID:40818972
- BIR1 (survivin): involved in, IMP PMID:16608876
- BXI1 (Bxi1p): involved in, IMP PMID:21673659; IMP PMID:21673967
- CPR3 (peptidylprolyl isomerase CPR3): involved in, IMP PMID:17881727
- ESP1 (separase): involved in, IMP PMID:18321989
- FSH1 (putative serine hydrolase): involved in, IMP PMID:31363875
- KEX1 (serine-type carboxypeptidase): involved in, IMP PMID:23656787
- LOT6 (flavin-dependent quinone reductase): involved in, IMP PMID:19709309
- MCA1 (Ca(2+)-dependent cysteine protease MCA1): involved in, IDA PMID:11983181; IMP PMID:16170310; IMP PMID:16301538
- MCD1 (kleisin alpha): involved in, IMP PMID:18321989
- NMA111 (Nma111p): involved in, IMP PMID:14657274; IMP PMID:16470384; IMP PMID:16608876
- NUC1 (ribonuclease): involved in, IMP PMID:17244531
- OYE2 (NADPH dehydrogenase): involved in, IMP PMID:17897954
- OYE3 (NADPH dehydrogenase): involved in, IMP PMID:17897954
- PET9 (ADP/ATP carrier protein PET9): involved in, IMP PMID:17822411
- POR1 (porin POR1): involved in, IMP PMID:17822411
- RHO5 (Rho family GTPase RHO5): involved in, IMP (part of cellular response to oxidative stress) PMID:18216266
- RNY1 (ribonuclease T2): involved in, IGI with BIR1 PMID:19332891
- SDD2 (Sdd2p): acts upstream of or within, IMP (part of cellular response to oxidative stress) PMID:19469552
- SLX5 (SUMO-targeted ubiquitin ligase complex subunit SLX5): involved in, IMP PMID:31320817
- TDH2 (glyceraldehyde-3-phosphate dehydrogenase (phosphorylating) TDH2): involved in, IMP PMID:17726063
- TDH3 (glyceraldehyde-3-phosphate dehydrogenase (phosphorylating) TDH3): involved in, IMP PMID:17726063
- TIM18 (Tim18p): involved in, IMP PMID:17922641

Further genes annotated to more specific terms (2):
- AIF1 (Aif1p)
- YBL055C (3'-5'-exodeoxyribonuclease)
